# Leucosome

Organism: Homo sapiens
Source: Harmonizome dataset COMPARTMENTS Text-mining Protein Localization Evidence Scores 2025
Set type: cellular component
Association: protein-cellular component associations from automated text-mining of biomedical literature
Measurement: association by text-mining

A tissue-specific, membrane-bounded cytoplasmic organelle within which uric acid and/or purines crystalize in reflective stacks. Leucosomes are synthesized in leucophore cells and have a whitish cast. (Gene Ontology, GO_0043699)

Genes (39):
CLDN24 LGALS1 SOX5 LTK POMC PARD3 ISCA2 MC1R CHGA COPZ1 TRIM44 TMSB10 ABCB6 BCR NDN MIER1 PAX7 SDC2 KAT6A OPN4 DCT ESCO2 ESCO1 CSF1R PECAM1
GSR CD274 NR5A1 MUC5B TYRO3 EDNRB CALD1 PAX8 KCNJ11 HPGDS CXCR5 MITF TYR CALB2

Link: http://amigo.geneontology.org/amigo/term/GO:0043699
